RCHACV HAEMATOPOIETIC AND LYMPHOID TISSUE TenPx42
Homo sapiens, Enrichr library CCLE Proteomics 2020

Set type: proteins with high abundance in a cell line or tissue by mass spectrometry
Resource: https://portals.broadinstitute.org/ccle

Genes (1280):
AAMDC, ABHD14A, ABHD14B, ABI1, ABITRAM, ABL2, ACBD7, ACD, ACP1, ACYP1, ACYP2, ADA, ADAT2, ADD2, ADGRA3, ADK, ADO, ADRA2A, ADRM1, AEBP1, AGFG1, AHDC1, AIMP1, AIP, AK1,
AK2, AKIP1, AKIRIN1, AKR1A1, ALDH8A1, ALDOA, ALDOC, ALKBH5, ALKBH6, ALPK1, ALYREF, AMOT, ANKK1, ANKRD16, ANKRD54, APEX1, APRT, ARFGAP2, ARFGAP3, ARGLU1, ARHGAP11A, ARHGAP17, ARHGDIB, ARID1A, ARID5A,
ARID5B, ARL14EP, ARL3, ARMC7, ARPC5, ARPC5L, ARPP19, AS3MT, ASNSD1, ASPSCR1, ATF1, ATF2, ATF7, ATG101, ATN1, ATP5F1D, ATP5F1E, ATP5IF1, ATP5PD, ATP6V1G2, ATXN2, ATXN2L, ATXN7, AUTS2, AVEN,
B3GALT6, B4GALNT1, BACC1, BACH2, BAG4, BAP18, BCAT1, BCL10, BCL11B, BCL7A, BCL9, BCL9L, BCOR, BCR, BDP1, BICRA, BIN1, BIRC5, BKGD, BLNK, BLOC1S1, BLOC1S3, BLOC1S5, BMF, BOLA1,
BOLA2, BRD3, BRD4, BRD7, BRK1, BTF3, BTF3L4, BUB3, BUD31, C12orf57, C15orf40, C16orf96, C1D, C1orf174, C1orf52, C22orf39, C2orf68, C2orf76, C5orf24, C8orf33, C9orf40, C9orf78, CACNA1F, CACYBP, CAMSAP2,
CAPG, CARHSP1, CASC3, CASKIN2, CASP2, CASP7, CAST, CBFB, CBL, CBLL1, CBR3, CBX3, CBX4, CCDC117, CCDC12, CCDC124, CCDC174, CCDC25, CCDC50, CCDC9, CCNB2, CCS, CD48, CDC25C, CDC26,
CDCA2, CDCA3, CDCA5, CDCA8, CDK2AP1, CDKN1B, CDPF1, CDT1, CDV3, CEBPG, CELF2, CENATAC, CENPC, CENPQ, CENPT, CENPU, CEP170, CEP192, CEP41, CEP57, CEP85, CFAP298, CFAP418, CFDP1, CFL1,
CGGBP1, CHAC2, CHCHD1, CHCHD2, CHCHD3, CHCHD7, CHFR, CHMP1A, CHMP5, CHORDC1, CHTF8, CHTOP, CIAPIN1, CIRBP, CIZ1, CKAP2, CKS1B, CKS2, CLEC3B, CMC1, CNBP, CNOT2, CNOT4, COA6, COMMD6,
COPS8, CORO7, COX16, COX19, COX5B, COX7C, CPSF4, CREB1, CREB5, CREBBP, CREBZF, CRIP1, CRIPT, CRKL, CRMP1, CRTC1, CRTC2, CRTC3, CRYBB1, CSPP1, CSRP1, CSRP3, CST7, CSTF2T, CTSG,
CUTC, CWC15, CWC27, CXXC1, CZIB, DAP, DAZAP1, DBI, DBNL, DCAF7, DCP1A, DCP1B, DCTD, DCTN5, DCTN6, DCTPP1, DDA1, DDAH2, DDT, DDX17, DENR, DHFR, DHFR2, DLGAP4, DLGAP5,
DNAAF10, DNAH1, DNAH9, DNAJA1, DNAJA2, DNAJB1, DNAJC17, DNAJC19, DNAJC2, DNAJC7, DNAJC8, DNAJC9, DOK1, DOK3, DPF2, DPH2, DTL, DUSP11, DUT, DYNLRB1, E2F5, E4F1, EBF3, EBF4, EDC3,
EDF1, EEF1A1, EEF1B2, EGLN1, EIF1, EIF1AD, EIF2A, EIF2D, EIF3G, EIF3I, EIF4B, EIF4EBP1, EIF4EBP2, EIF4ENIF1, EIF4H, EIF5A, ELAVL1, ELF1, ELF2, ELK1, ELOB, EMILIN1, ENO1, ENO3, ENOX1,
ENSA, ENY2, EP400P1, EPC1, EPHA3, ERF, ERG, ERH, ERI3, ESAM, ESCO2, ESD, ESS2, ETAA1, EVL, EWSR1, EXOSC4, FABP5, FAM107B, FAM110A, FAM117A, FAM120B, FAM204A, FAM221A, FAM32A,
FAM76B, FAU, FBRS, FBXO5, FEN1, FHL1, FHL3, FIGNL1, FIZ1, FKBP1A, FKBP3, FKBPL, FLI1, FLJ22184, FLYWCH2, FOXJ2, FOXJ3, FOXK1, FOXK2, FOXO1, FOXO3, FRG1, FRS2, FSAF1, FSCN1,
FSD1L, FUBP1, FUS, FXN, GAB1, GAB2, GABARAPL2, GADD45GIP1, GALK1, GAMT, GAPDH, GAPDHS, GAR1, GATAD2A, GATAD2B, GATD1, GCHFR, GEMIN6, GEMIN7, GIGYF1, GINS2, GINS3, GKAP1, GLCCI1, GLI4,
GLOD4, GLRX, GLRX5, GMEB2, GMFB, GMFG, GMNN, GMPS, GNB1L, GNG7, GPALPP1, GPANK1, GPKOW, GPR107, GPS2, GPSM1, GPSM3, GPX7, GRAP, GRB2, GRK2, GSE1, GSTM1, GSTP1, GTF2B,
GTF2E2, GTF2F2, GTSE1, H1-10, H1-3, H1-5, H2AC18, H2AC21, H2AX, H2BC1, H2BC11, HAUS1, HAUS6, HAUS8, HBA1, HCFC1, HCLS1, HDAC5, HDGF, HECA, HIKESHI, HINT1, HJURP, HLA-DPB1, HLA-DRB4,
HMCES, HMG20A, HMGB1, HMGB2, HMGB3, HMGN1, HMGN2, HMGN4, HNRNPA0, HNRNPA1, HNRNPA2B1, HNRNPA3, HNRNPAB, HNRNPD, HNRNPDL, HNRNPH1, HNRNPK, HNRNPL, HNRNPM, HPDL, HPS4, HROB, HSP90AA4P, HTT, HYPK,
IAH1, ID3, IDNK, IFT27, IGHM, IGLL1, IK, IKBKG, IKZF1, IKZF2, IKZF5, ILKAP, IMPDH1, IMPDH2, INCENP, ING5, INIP, INO80C, INTS12, IQSEC1, IRAG2, IRF2, IRF2BP1, IRF2BP2, IRF4,
IRGQ, ISCA2, ITGB3BP, ITPA, ITPKB, JOSD1, JPT1, JPT2, KAT6B, KAT8, KBTBD11, KCNB1, KCTD15, KDM8, KHDC4, KHDRBS1, KHDRBS3, KHNYN, KHSRP, KIAA1143, KIF22, KIFC1, KLF13, KLF16, KLHDC8B,
KMT2E, KNL1, KNSTRN, KTI12, LAP3, LARP4B, LASP1, LAT2, LCOR, LCP2, LEF1, LENG1, LENG9, LGALS9C, LIMD1, LIMD2, LIME1, LIN37, LIN52, LIN54, LIX1L, LRFN1, LRIF1, LRRC15, LRRC47,
LRRC57, LSM1, LSM14A, LSM14B, LSM4, LSM6, LSM7, LYPLA1, LYPLA2, LYRM7, LYSMD1, LYSMD2, LZIC, MAFG, MAML1, MAML3, MAP7D1, MAP7D3, MAPK8IP3, MARCKSL1, MASP2, MAT2B, MAX, MAZ, MBD2,
MBD3, MBNL1, MCCC2, MCRIP1, MCRIP2, MCTS1, MDP1, MEAF6, MED15, MED25, MED26, MED28, MED29, MED4, MED6, MED8, MEF2C, MEF2D, MEMO1, METAP1, METTL26, MEX3A, MEX3B, MEX3C, MEX3D,
MGMT, MID1IP1, MIDEAS, MIF, MITD1, MKI67, MLLT10, MLST8, MNT, MPG, MPHOSPH9, MPP1, MPST, MRGBP, MRM2, MRNIP, MRPL14, MRPL27, MRPL30, MRPL32, MRPL33, MRPL42, MRPL51, MRPL52, MRPL54,
MRPL55, MRPL58, MRPL9, MRPS12, MRPS16, MRPS18A, MRPS18B, MRPS18C, MRPS25, MRPS31, MRPS6, MRPS7, MRTFA, MRTFB, MSI2, MSL1, MSRA, MT1G, MT1X, MTAP, MTCL1, MTFR1L, MTFR2, MTHFSD, MTIF3,
MTPN, MVB12A, MVB12B, MYB, MYCBP, MYH7, MYL12A, MYL4, MYL6B, MZT2A, N4BP2, N4BP2L1, N4BP2L2, NAA10, NAA38, NAA50, NABP2, NATD1, NCAPH, NCK1, NCK2, NCOA1, NCOA2, NCOA5, NCOA6,
NDE1, NDEL1, NDOR1, NDUFA12, NDUFA7, NDUFS4, NDUFS5, NDUFS6, NECAP1, NECAP2, NEDD8-MDP1, NELFA, NELFE, NFATC1, NFATC2, NFATC2IP, NFATC3, NFATC4, NFKB1, NFX1, NFYA, NFYC, NIT1, NIT2, NKIRAS2,
NKX2-2, NME1, NME2, NOAZFP, NONO, NOP10, NOPCHAP1, NOSIP, NOVA2, NR2C2AP, NRBF2, NRIP1, NSD3, NSL1, NSMCE2, NSRP1, NSUN6, NTAN1, NTAQ1, NUBP1, NUBP2, NUDCD2, NUDT1, NUDT21, NUDT4,
NUFIP2, NUP153, NUP35, NUP42, NUP50, NUP58, NUSAP1, NUTF2, OBI1, ODF2, OLA1, OTUD1, PA2G4, PABPC1, PABPC1L, PABPC4, PAK1, PAK2, PAK3, PALM, PAN3, PARD6A, PARK7, PARP1, PATZ1,
PAX1, PAX2, PAX5, PAXX, PCBP1, PCBP2, PCBP3, PCBP4, PCDH9, PCDHB5, PCDHGB5, PCLAF, PCMT1, PCNP, PDAP1, PDCD5, PDE6D, PDLIM1, PDRG1, PDXP, PEAK1, PEBP1, PFAS, PFDN1, PFDN2,
PFDN6, PFN1, PGAM1, PGK1, PGLS, PGP, PHACTR2, PHACTR3, PHACTR4, PHC2, PHF20L1, PHF5A, PHGDH, PHLPP1, PHPT1, PHYHD1, PIH1D1, PIM2, PIN1, PIN4, PINX1, PISD, PKD2, PLA2G7, PLCZ1,
PLD4, PLEKHA2, PLEKHA8, PLEKHM3, PLEKHO1, PLIN2, PLIN3, PLPBP, PLXNA4, PMF1, PMM2, PNKP, POLB, POLDIP3, POLR1D, POLR1G, POLR2F, POLR2I, POLR2J, POLR2K, POLR2M, POLR3D, POLR3K, POM121, POM121C,
POU2F1, POU2F2, PPA1, PPARG, PPIA, PPIB, PPID, PPIE, PPIH, PPIL1, PPIL2, PPIL3, PPP1R11, PPP1R18, PPP1R35, PPP1R8, PPP3R2, PQBP1, PRAG1, PRCC, PRDX1, PRDX2, PRDX4, PRDX6, PRG4,
PRICKLE3, PRKRA, PRKRIP1, PRMT2IP, PROSER1, PRPF4, PRRC2A, PRRC2B, PRRC2C, PSIP1, PSMB10, PSMB7, PSMC3IP, PSMC6, PSMD9, PSME3IP1, PSMG3, PSPC1, PTK2B, PTPN6, PTRHD1, PTTG1, PYGO2, PYM1, QKI,
QPRT, R3HDM1, RABEPK, RABIF, RAD23B, RAD51AP1, RAE1, RAI1, RAMAC, RAN, RANBP1, RANBP9, RANGRF, RASSF2, RAVER1, RAVER2, RBFA, RBM12, RBM14, RBM15, RBM15B, RBM17, RBM22, RBM26, RBM38,
RBM4, RBM41, RBM42, RBM7, RBMX, RBMXL1, RBMXL2, RBMXL3, RCC1, RCC2, RCSD1, REL, RELA, RERE, RFX5, RGS10, RING1, RMI2, RNASEH2A, RNASEH2C, RNF113A, RNF114, RNF138, RNF146, RNF166,
RNF168, RNF169, RNF214, RNF220, RNF25, RNF41, RNF7, RP9, RPE, RPIA, RPL11, RPL12, RPL14, RPL17, RPL23, RPL23A, RPL24, RPL29, RPL31, RPL36A, RPL38, RPP25L, RPS10, RPS10P5, RPS12,
RPS14, RPS15, RPS19, RPS20, RPS21, RPS25, RPS27A, RPS27L, RPS28, RPS29, RPS5, RPUSD3, RTCA, RTCB, RTF2, RTN4R, RUNX1, RYBP, S100PBP, SAP130, SAP18, SAP30, SASH3, SASS6, SAV1,
SCAND1, SCML2, SDE2, SDHC, SEC14L1, SELENOF, SELENOH, SEPHS1, SEPHS2, SEPTIN7, SERBP1, SERF2, SERGEF, SETDB2, SF1, SF3A2, SF3B4, SF3B5, SF3B6, SFPQ, SGTA, SH2D2A, SH3BGRL, SH3BGRL3, SH3GL1,
SH3GLB1, SH3GLB2, SH3RF1, SHARPIN, SHFL, SINHCAF, SIPA1, SIVA1, SIX5, SKA2, SKA3, SLAIN2, SLBP, SLC12A9, SLIRP, SLX9, SMAD1, SMAD4, SMAP1, SMAP2, SMN1, SMNDC1, SNAP29, SNAPIN, SNCA,
SNRNP27, SNRNP70, SNRPA1, SNRPB, SNRPB2, SNRPD2, SNU13, SNUPN, SNW1, SNX12, SNX22, SOD1, SORBS1, SORBS3, SORD, SOX12, SOX4, SP1, SP100, SP2, SP3, SP4, SPAG7, SPAST, SPC25,
SPIN1, SPINDOC, SPTY2D1, SRI, SRP14, SRP19, SRP9, SRR, SRRM1, SRSF1, SRSF10, SRSF3, SRSF5, SRSF6, SRSF7, SRSF8, SRSF9, SS18, SS18L2, SSBP2, SSBP3, SSH2, ST13, ST8SIA4, STAU1,
STAU2, STEEP1, STIL, STIP1, STK10, STK39, STMN1, STMN2, SUB1, SUGP1, SUGT1, SUMO2, SUMO3, SUPT4H1, SURF2, SWSAP1, SYF2, SZRD1, TAB1, TAB2, TAB3, TACC3, TAF10, TAF15, TAF4,
TAF9, TAF9B, TAGLN2, TANK, TATDN1, TATDN3, TBC1D1, TBCA, TBCE, TBKBP1, TBL1X, TCEA1, TCEAL1, TCEAL4, TCEAL5, TCF12, TCF20, TCF3, TCF4, TCF7L2, TCL1A, TDRD3, TFAM, TFAP4, THYN1,
TIA1, TIAL1, TJAP1, TLE4, TMA16, TMA7, TMEM263, TMOD3, TMPO, TNPO1, TNRC6A, TNRC6B, TOMM34, TOMM6, TOP2B, TOPAZ1, TPD52, TPD52L2, TPI1, TPM3, TPX2, TRAFD1, TREX1, TRIM72, TRIR,
TRPT1, TRUB1, TSC22D4, TSEN34, TSEN54, TSLIG2, TSTD1, TTC1, TTC39C, TTC9C, TXN, TXNDC17, UBALD1, UBAP1, UBAP2, UBAP2L, UBE2A, UBE2B, UBE2D2, UBE2D4, UBE2E1, UBE2E2, UBE2F, UBE2G1, UBE2I,
UBE2L3, UBE2M, UBE2N, UBE2NL, UBE2V1, UBE2V2, UBFD1, UBL4A, UBL5, UBN1, UBQLN1, UBQLN2, UBQLN4, UBXN1, UBXN2A, UBXN2B, UFC1, UFD1, UFM1, UHRF1, UNC119, UNC119B, UNK, UPF3B, UPRT,
UQCRB, URI1, UROS, USE1, USF1, USF2, VBP1, VEZF1, VGLL4, VPREB1, VPS4A, VPS4B, VPS72, VRK3, VSIG2, WAC, WAS, WASF1, WASH2P, WBP11, WDR33, WDR37, WIPF1, WIZ, WRN,
XIRP1, YAF2, YARS1, YBX1, YBX3, YDJC, YJU2B, YRDC, YTHDF1, YTHDF2, YTHDF3, YY1, ZBED3, ZC2HC1A, ZC3H10, ZC3H11A, ZC3H12C, ZC3H12D, ZC3H14, ZC3H15, ZC3H4, ZC3H8, ZEB2, ZFAND2B, ZFAND3,
ZFAND5, ZFP36L1, ZFP36L2, ZFP64, ZFPM1, ZGRF1, ZHX2, ZKSCAN4, ZMAT2, ZMAT3, ZMIZ1, ZMYM5, ZNF114, ZNF121, ZNF143, ZNF146, ZNF184, ZNF189, ZNF207, ZNF217, ZNF219, ZNF250, ZNF268, ZNF286B, ZNF3,
ZNF362, ZNF384, ZNF385A, ZNF414, ZNF48, ZNF552, ZNF566, ZNF579, ZNF580, ZNF581, ZNF608, ZNF609, ZNF627, ZNF629, ZNF644, ZNF646, ZNF668, ZNF688, ZNF706, ZNF740, ZNF746, ZNF787, ZNF8, ZNHIT1, ZNHIT2,
ZNHIT3, ZNRF2, ZRANB2, ZSCAN21, ZXDC
